GO term: cell redox homeostasis
Species: Mus musculus
Database: Gene Ontology annotations
Description: Any process that maintains the redox environment of a cell or compartment within a cell.
Identifier: GO:0045454
Parent terms: is a cellular homeostasis
Aspect: biological process
Evidence codes: IBA biological aspect of ancestor; IDA direct assay; IEA electronic annotation; IGI genetic interaction; IMP mutant phenotype; ISO sequence orthology; ISS sequence or structural similarity

Genes annotated directly (26):
- Abcc1 (ATP-binding cassette, sub-family C member 1): acts upstream of or within, IMP PMID:16123331
- Apex1 (apurinic/apyrimidinic endonuclease 1): acts upstream of or within, IDA PMID:14594818
- Ddit3 (DNA-damage inducible transcript 3): acts upstream of or within, ISO
- Egln2 (egl-9 family hypoxia-inducible factor 2): involved in, ISS; IEA; ISO
- Ero1a (endoplasmic reticulum oxidoreductase 1 alpha): acts upstream of or within, IGI with Prdx4 PMID:23589496; IGI with Ero1b PMID:23589496 | involved in, ISS; IEA; ISO
- Ero1b (endoplasmic reticulum oxidoreductase 1 beta): acts upstream of or within, IGI with Ero1a PMID:23589496; IGI with Prdx4 PMID:23589496
- Gclc (glutamate-cysteine ligase, catalytic subunit): involved in, ISS; IEA; ISO
- Gimap6 (GTPase, IMAP family member 6): acts upstream of or within, IMP PMID:35551368
- Git1 (GIT ArfGAP 1): involved in, IMP PMID:32460388
- Glrx3 (glutaredoxin 3): involved in, ISO
- Gsr (glutathione reductase): involved in, IEA; IBA
- Il6 (interleukin 6): involved in, ISO
- Krit1 (KRIT1, ankyrin repeat containing): involved in, IMP PMID:20668652; IBA; IEA; ISO
- Nfe2l2 (nuclear factor, erythroid derived 2, like 2): involved in, IMP (part of response to endoplasmic reticulum stress) PMID:14978030; ISS; ISO; IEA
- Nnt (nicotinamide nucleotide transhydrogenase): involved in, ISO
- Nqo1 (NAD(P)H dehydrogenase, quinone 1): involved in, IEA
- Prdx4 (peroxiredoxin 4): acts upstream of or within, IGI with Ero1a PMID:23589496; IGI with Ero1b PMID:23589496 | involved in, IBA
- Prdx6b (peroxiredoxin 6B): involved in, IEA
- Selenon (selenoprotein N): acts upstream of or within, IMP PMID:30391828
- Selenot (selenoprotein T): involved in, IMP PMID:26866473; IBA; IEA; ISO
- Sephs1 (selenophosphate synthetase 1): involved in, IMP PMID:27208177; IMP PMID:34769076; IMP PMID:35140209; IEA; 1 more
- Slc2a10 (solute carrier family 2 (facilitated glucose transporter), member 10): acts upstream of or within, ISO
- Txn1 (thioredoxin 1): acts upstream of or within, IDA (has input Dnajb5) PMID:18555775 | involved in, IBA; ISO
- Txnrd1 (thioredoxin reductase 1): involved in, IEA; IBA
- Txnrd2 (thioredoxin reductase 2): involved in, IEA; ISS; IBA; ISO
- Txnrd3 (thioredoxin reductase 3): involved in, IEA; IBA

Genes annotated directly: involved in, IEA; ISO (4):
- Chd6 (chromodomain helicase DNA binding protein 6)
- Gpx1 (glutathione peroxidase 1)
- Selenos (selenoprotein S)
- Nxnl1 (nucleoredoxin-like 1)

Genes annotated directly: involved in, IBA (7):
- Prdx2 (peroxiredoxin 2)
- Prdx6 (peroxiredoxin 6)
- Prdx1 (peroxiredoxin 1)
- Txn2 (thioredoxin 2)
- Txndc2 (thioredoxin domain containing 2 (spermatozoa))
- Prdx3 (peroxiredoxin 3)
- Prdx5 (peroxiredoxin 5)
